Organism: Mus musculus
Source: Gene Ontology annotations
Aspect: cellular component
Evidence codes: IEA electronic annotation; ISO sequence orthology

Genes annotated directly (1):
- Pln: part of, IEA; ISO

GO term: phospholamban complex
A protein complex found as a homopentamer of the phospholamban (PLN) protein in the sarcoplasmic reticulum (SR) membrane of cardiomyocytes. Cardiac PLN is a main determinant of muscle contraction and relaxation, by regulating intracellular calcium levels.
Identifier: GO:1990629
Synonyms: cardiac phospholamban complex
Parent terms: is a membrane protein complex; is a endoplasmic reticulum protein-containing complex; part of sarcoplasmic reticulum membrane
